Organism: Caenorhabditis elegans
Source: Alliance of Genome Resources disease annotations
Evidence codes: IEA electronic annotation

Associated genes (1):
- hsp-1 (Heat shock protein hsp-1): marker via orthology, IEA based on HSPA1A (Hsa)

Disease: systolic heart failure
Heart failure caused by abnormal myocardial contraction during SYSTOLE leading to defective cardiac emptying.
Identifier: DOID:9651
Synonyms: Systolic Heart Failures
Parent terms: is a congestive heart failure
